Organism: Mus musculus
Source: MSigDB 2026.2.Mm, Mammalian Phenotype Ontology

Members (14):
Prdx6, Nphs2, Tnnt3, Crim1, Col2a1, Foxc2, Gne, Hnrnpd, Gpr4, Pdgfrb, Col4a3, Fgl2, Cxcr4, Mafb

Gene list: MP_KIDNEY_HEMORRHAGE
bleeding in the organ of excretion
Exact source: MP:0000533
